Organism: Homo sapiens
Source: TransmiR v3, ChIP-seq

Level 1: binding at a predicted promoter (4):
- hsa-mir-12136
- hsa-mir-4485
- hsa-mir-4527
- hsa-mir-548h-2

Transcription factor: ZNF260 (zinc finger protein 260)
